dopaminergic neuron differentiation
Canis lupus familiaris, Gene Ontology annotations

The process in which a neuroblast acquires the specialized structural and functional features of a dopaminergic neuron, a neuron that secretes dopamine.

Identifier: GO:0071542
Parent terms: is a neuron differentiation
Child terms with annotated genes: midbrain dopaminergic neuron differentiation (5)
Aspect: biological process
Evidence codes: IBA biological aspect of ancestor; IEA electronic annotation

Genes annotated directly (3):
- MANF (mesencephalic astrocyte derived neurotrophic factor): involved in, IBA; IEA
- CDNF (cerebral dopamine neurotrophic factor): involved in, IBA; IEA
- NR4A2 (nuclear receptor subfamily 4 group A member 2): involved in, IBA; IEA

Genes annotated directly: involved in, IEA (8):
FOXA2, LMX1A, LRP6, OTX2, SFRP1, VEGFD, WNT1, WNT5A

Further genes annotated to more specific terms (2):
CTNNB1 WNT2
